# TG(22:1(13Z)/20:0/20:3n6)

Organism: Homo sapiens
Source: Harmonizome dataset HMDB Metabolites of Enzymes
Set type: metabolite
Association: protein-metabolite associations by manual literature curation
Measurement: association by literature curation

Genes (34):
- APOA1 (apolipoprotein A1)
- APOA4 (apolipoprotein A4)
- APOA5 (apolipoprotein A5)
- APOB (apolipoprotein B)
- APOC3 (apolipoprotein C3)
- APOE (apolipoprotein E)
- CD36 (CD36 molecule (CD36 blood group))
- CEL (carboxyl ester lipase)
- CES1 (carboxylesterase 1)
- CETP (cholesteryl ester transfer protein)
- CPT1A (carnitine palmitoyltransferase 1A)
- CPT1B (carnitine palmitoyltransferase 1B)
- CPT2 (carnitine palmitoyltransferase 2)
- DGAT1 (diacylglycerol O-acyltransferase 1)
- DGAT2 (diacylglycerol O-acyltransferase 2)
- LIPA (lipase A, lysosomal acid type)
- LIPC (lipase C, hepatic type)
- LIPE (lipase E, hormone sensitive type)
- LIPF (lipase F, gastric type)
- LIPG (lipase G, endothelial type)
- LPL (lipoprotein lipase)
- MGLL (monoglyceride lipase)
- MOGAT1 (monoacylglycerol O-acyltransferase 1)
- MOGAT2 (monoacylglycerol O-acyltransferase 2)
- MOGAT3 (monoacylglycerol O-acyltransferase 3)
- MTTP (microsomal triglyceride transfer protein)
- P4HB (prolyl 4-hydroxylase subunit beta)
- PLB1 (phospholipase B1)
- PNLIP (pancreatic lipase)
- PNLIPRP1 (pancreatic lipase related protein 1)
- PNLIPRP2 (pancreatic lipase related protein 2 (gene/pseudogene))
- PNPLA3 (patatin like domain 3, 1-acylglycerol-3-phosphate O-acyltransferase)
- PNPLA4 (patatin like domain 4, phospholipase and triacylglycerol lipase)
- SLC27A1 (solute carrier family 27 member 1)

Link: http://www.hmdb.ca/metabolites/HMDB51481
